Organism: Mus musculus (genes given as human orthologs)
Source: Harmonizome dataset MGI Mouse Phenotype Associations 2023
Set type: phenotype
Association: gene-phenotype associations from phenotyping studies of knockout mice
Measurement: association by various assays depending on phenotype

Genes (54):
- MAPKAPK2 (MAPK activated protein kinase 2)
- FOXN1 (forkhead box N1)
- CD19 (CD19 molecule)
- CD14 (CD14 molecule)
- PELI1 (pellino E3 ubiquitin protein ligase 1)
- CD44 (CD44 molecule (IN blood group))
- C3 (complement C3)
- S100A9 (S100 calcium binding protein A9)
- NMI (N-myc and STAT interactor)
- BBS12 (Bardet-Biedl syndrome 12)
- IL6R (interleukin 6 receptor)
- LRRC19 (leucine rich repeat containing 19)
- PARP1 (poly(ADP-ribose) polymerase 1)
- MYD88 (MYD88 innate immune signal transduction adaptor)
- FOXO1 (forkhead box O1)
- IRAK2 (interleukin 1 receptor associated kinase 2)
- ADAM17 (ADAM metallopeptidase domain 17)
- IRF5 (interferon regulatory factor 5)
- MSTN (myostatin)
- LEP (leptin)
- NKG7 (natural killer cell granule protein 7)
- F3 (coagulation factor III, tissue factor)
- SIGLECL1 (SIGLEC family like 1)
- PYHIN1 (pyrin and HIN domain family member 1)
- HECTD3 (HECT domain E3 ubiquitin protein ligase 3)
- IL22 (interleukin 22)
- MBL1P (mannose binding lectin 1, pseudogene)
- THBD (thrombomodulin)
- TLR2 (toll like receptor 2)
- RHBDF2 (rhomboid 5 homolog 2)
- SGMS1 (sphingomyelin synthase 1)
- IRAK4 (interleukin 1 receptor associated kinase 4)
- IFI35 (interferon induced protein 35)
- NPY1R (neuropeptide Y receptor Y1)
- TNF (tumor necrosis factor)
- PRKCE (protein kinase C epsilon)
- ENPP2 (ectonucleotide pyrophosphatase/phosphodiesterase 2)
- ZDHHC1 (zDHHC palmitoyltransferase 1)
- LACC1 (laccase domain multifunctional purine nucleosidase 1)
- MIF (macrophage migration inhibitory factor)
- MSMP (microseminoprotein, prostate associated)
- FFAR2 (free fatty acid receptor 2)
- TICAM1 (TIR domain containing adaptor molecule 1)
- IFNGR1 (interferon gamma receptor 1)
- SNX8 (sorting nexin 8)
- CLIC4 (CLIC family member 4)
- APBA3 (amyloid beta precursor protein binding family A member 3)
- ARID5A (AT-rich interaction domain 5A)
- LRRC8E (leucine rich repeat containing 8 VRAC subunit E)
- IFIT2 (interferon induced protein with tetratricopeptide repeats 2)
- TRADD (TNFRSF1A associated via death domain)
- PILRB (paired immunoglobin like type 2 receptor beta)
- NFKBIB (NFKB inhibitor beta)
- SRA1 (steroid receptor RNA activator 1)

Gene set: decreased circulating tumor necrosis factor level
reduction in the amount in the blood of a serum glycoprotein produced by activated macrophages and NK cells and involved in initiating local inflammatory responses, particularly by its action on the endothelium of local blood vessels; its actions result in increased vascular permeability and induction of expression of adhesion molecules on the endothelium (Mammalian Phenotype Ontology, MP_0008554)
